GO term: inactive sex chromosome
Species: Macaca mulatta
Database: Gene Ontology annotations
Description: A sex chromosome that has been inactivated.
Identifier: GO:0098577
Synonyms: inactivated sex chromosome
Parent terms: is a sex chromosome
Aspect: cellular component
Evidence codes: IEA electronic annotation

Genes annotated directly (1):
- HNRNPU (heterogeneous nuclear ribonucleoprotein U): located in, IEA
